Disease: Lisch epithelial corneal dystrophy
Species: Danio rerio
Database: Alliance of Genome Resources disease annotations
Description: An epithelial and subepithelial dystrophy that is characterized by bilateral or unilateral, gray, band-shaped, and feathery opacities that sometimes appeared in whorled patterns and that has material basis in the MCOLN1 gene on Chr. 19.
Identifier: DOID:0060450
Synonyms: band-shaped and whorled microcystic corneal epithelial dystrophy; LECD
Parent terms: is a epithelial and subepithelial dystrophy; is a X-linked dominant disease
Evidence codes: IEA electronic annotation

Associated genes (2):
- mcoln1b (mucolipin TRP cation channel 1b): implicated via orthology, IEA based on MCOLN1 (Hsa)
- mcoln1a (mucolipin TRP cation channel 1a): implicated via orthology, IEA based on MCOLN1 (Hsa)
